Organism: Mus musculus
Source: RegNetwork

Targets (25):
Gcm1 Pax9 Etf1 Gad1 L1cam Pdgfa Hoxb2 Nkx2-5 Ccng2 Pax3 Epha2 Cd47 Pbx1 Cers2 Ccng1 Ren1 Erf Zkscan8 Anxa1 Myl1 Ncam1 Gcm2 Hoxb1 Itga8 Ctsl

Regulator: Hoxa1 (homeobox A1)
